RNA stabilization
Mus musculus, Gene Ontology annotations

Prevention of degradation of RNA molecules.

Identifier: GO:0043489
Parent terms: is a regulation of RNA stability; is a negative regulation of RNA catabolic process
Child terms with annotated genes: tRNA stabilization (12); mRNA stabilization (70); telomerase RNA stabilization (4)
Aspect: biological process
Evidence codes: IBA biological aspect of ancestor; IDA direct assay; IEA electronic annotation; IMP mutant phenotype; ISO sequence orthology

Genes annotated directly (9):
- Ago2 (argonaute RISC catalytic subunit 2): acts upstream of or within, IMP PMID:27253412
- Igf2bp1 (insulin-like growth factor 2 mRNA binding protein 1): acts upstream of or within, IMP (has input Cdiptos) PMID:35122073
- Igf2bp2 (insulin-like growth factor 2 mRNA binding protein 2): involved in, IEA; ISO
- Mettl3 (methyltransferase 3, N6-adenosine-methyltransferase complex catalytic subunit): involved in, ISO
- Mettl4 (methyltransferase 4, N6-adenosine): involved in, ISO
- Naf1 (nuclear assembly factor 1 ribonucleoprotein): involved in, IMP (has input RNAcentral:URS00000C104F_10090; part of box H/ACA snoRNP assembly) PMID:27510903; IMP (has input RNAcentral:URS00005102BB_10090; part of box H/ACA snoRNP assembly) PMID:27510903; IMP (has input RNAcentral:URS000068C595_10090; part of box H/ACA snoRNP assembly) PMID:27510903; IMP PMID:27510903; 1 more
- Phax (phosphorylated adaptor for RNA export): involved in, IEA; ISO
- Sgms1os1 (Sgms1 opposite strand transcript 1): acts upstream of or within, IDA PMID:24101522
- Zcchc17 (zinc finger, CCHC domain containing 17): involved in, IBA

Further genes annotated to more specific terms (83):
- Elavl1 (ELAV like RNA binding protein 1)
- Traf5 (TNF receptor-associated factor 5)
- Ang3 (angiogenin, ribonuclease A family, member 3)
- Wdr4 (WD repeat domain 4)
- Akt1 (Akt serine/threonine kinase 1)
- Fam76b (family with sequence similarity 76, member B)
- Tardbp (TAR DNA binding protein)
- Cirbp (cold inducible RNA binding protein)
- Tent5b (terminal nucleotidyltransferase 5B)
- Dkc1 (dyskeratosis congenita 1, dyskerin)
- Ikbke (inhibitor of kappaB kinase epsilon)
- Rbm47 (RNA binding motif protein 47)
- Ang (angiogenin, ribonuclease, RNase A family, 5)
- Cfap161 (cilia and flagella associated protein 161)
- Zc3h14 (zinc finger CCCH type containing 14)
- Slfn2 (schlafen 2)
- Igf2bp3 (insulin-like growth factor 2 mRNA binding protein 3)
- Secisbp2 (SECIS binding protein 2)
- Rbm46 (RNA binding motif protein 46)
- Tirap (toll-interleukin 1 receptor (TIR) domain-containing adaptor protein)
- Dazl (deleted in azoospermia-like)
- Myd88 (myeloid differentiation primary response gene 88)
- Qki (quaking, KH domain containing RNA binding)
- Mettl14 (methyltransferase 14, N6-adenosine-methyltransferase subunit)
- Hnrnpd (heterogeneous nuclear ribonucleoprotein D)
- Prrc2a (proline-rich coiled-coil 2A)
- Elavl4 (ELAV like RNA binding protein 4)
- Vip (vasoactive intestinal polypeptide)
- Ybx1 (Y box protein 1)
- Trdmt1 (tRNA aspartic acid methyltransferase 1)
- Ang4 (angiogenin, ribonuclease A family, member 4)
- Adarb2 (adenosine deaminase, RNA-specific, B2)
- Nicol1 (NELL2 interacting cell ontogeny regulator 1)
- Tent5d (terminal nucleotidyltransferase 5D)
- Syncrip (synaptotagmin binding, cytoplasmic RNA interacting protein)
- Angel2 (angel homolog 2)
- Zfp36 (zinc finger protein 36)
- Rnh1 (ribonuclease/angiogenin inhibitor 1)
- Hnrnpu (heterogeneous nuclear ribonucleoprotein U)
- Thrap3 (thyroid hormone receptor associated protein 3)
- Zar1 (zygote arrest 1)
- Dicer1 (dicer 1, ribonuclease type III)
- Apobec1 (apolipoprotein B mRNA editing enzyme, catalytic polypeptide 1)
- Tent5a (terminal nucleotidyltransferase 5A)
- Fus (fused in sarcoma)
- Hnrnpa0 (heterogeneous nuclear ribonucleoprotein A0)
- Parn (poly(A)-specific ribonuclease (deadenylation nuclease))
- E2f1 (E2F transcription factor 1)
- Traf3ip2 (TRAF3 interacting protein 2)
- Paip1 (polyadenylate binding protein-interacting protein 1)
- Taf15 (TATA-box binding protein associated factor 15)
- Rbm38 (RNA binding motif protein 38)
- Dhx9 (DExH-box helicase 9)
- L1td1 (LINE-1 type transposase domain containing 1)
- Larp1 (La ribonucleoprotein 1, translational regulator)
- Rbm10 (RNA binding motif protein 10)
- Mir466l (microRNA 466l)
- Fbll1 (fibrillarin-like 1)
- Mtor (mechanistic target of rapamycin kinase)
- Plxnb2 (plexin B2)
- Nsun2 (NOL1/NOP2/Sun domain family member 2)
- Mapkapk2 (MAP kinase-activated protein kinase 2)
- Nrde2 (nrde-2 necessary for RNA interference, domain containing)
- Tent5c (terminal nucleotidyltransferase 5C)
- Srsf1 (serine and arginine-rich splicing factor 1)
- Traf2 (TNF receptor-associated factor 2)
- Cryz (crystallin, zeta)
- Mettl1 (methyltransferase 1, tRNA methylguanosine)
- Ybx2 (Y box protein 2)
- Gdnf (glial cell line derived neurotrophic factor)
- Dnd1 (DND microRNA-mediated repression inhibitor 1)
- Ang2 (angiogenin, ribonuclease A family, member 2)
- Prrc2b (proline-rich coiled-coil 2B)
- Axin2 (axin 2)
- Slc11a1 (solute carrier family 11 (proton-coupled divalent metal ion transporters), member 1)
- Boll (boule homolog, RNA binding protein)
- Vegfa (vascular endothelial growth factor A)
- Meioc (meiosis specific with coiled-coil domain)
- Csde1 (cold shock domain containing E1, RNA binding)
- Rbm24 (RNA binding motif protein 24)
- Eif4enif1 (eukaryotic translation initiation factor 4E nuclear import factor 1)
- Noct (nocturnin)
- Dhx36 (DEAH-box helicase 36)
